Organism: Candida albicans SC5314
Source: Gene Ontology annotations
Aspect: cellular component
Evidence codes: IBA biological aspect of ancestor; IEA electronic annotation

Genes annotated directly (2):
- CAALFM_C307420WA (uncharacterized protein): part of, IEA; IBA
- CAALFM_C502660CA (uncharacterized protein): part of, IEA

Genes annotated directly: part of, IBA (5):
HCR1 NIP1 PRT1 TIF33 TIF35

Further genes annotated to more specific terms (2):
RPG1A TIF34

GO term: eukaryotic translation initiation factor 3 complex
A complex of several polypeptides that plays at least two important roles in protein synthesis: First, eIF3 binds to the 40S ribosome and facilitates loading of the Met-tRNA/eIF2.GTP ternary complex to form the 43S preinitiation complex. Subsequently, eIF3 apparently assists eIF4 in recruiting mRNAs to the 43S complex. The eIF3 complex contains five conserved core subunits, and may contain several additional proteins; the non-core subunits are thought to mediate association of the complex with specific sets of mRNAs.
Identifier: GO:0005852
Synonyms: eIF-3; eIF3
Parent terms: is a protein-containing complex; part of cytoplasm
Child terms with annotated genes: eukaryotic translation initiation factor 3 complex, eIF3e (6); eukaryotic translation initiation factor 3 complex, eIF3m (6)
